# retina macular degeneration

Organism: Mus musculus
Source: Mouse Genome Informatics, Mammalian Phenotype annotations of single-gene genotypes

retrogressive pathological change of the macula lutea

Genes whose perturbation gives this phenotype (1):
- Ppargc1a (peroxisome proliferative activated receptor, gamma, coactivator 1 alpha): Ppargc1a<tm1Brsp>/Ppargc1a<+> PMID:29925537

Identifier: MP:0020038
Synonyms: retinal macular degeneration
Parent terms: is a retina degeneration
